Isolated thyrotropin-releasing hormone deficiency ORPHA:238670
Homo sapiens, Enrichr library Orphanet Augmented 2021

Set type: genes associated with a disease
Resource: http://www.orphadata.org/

Genes (101):
CFC1, TMEM200C, GAP43, TCEAL7, NKAIN1, PROM1, NSG2, NEUROD4, CTNND2, ACTL6B, GAL3ST3, GRIK5, SOX1, C1QTNF4, RND2, TMEM35A, BRINP1, ECEL1, IGLON5, NUDT10, RIIAD1, EFNB3, MAP6, PLPPR3, NKAIN4,
OPCML, ZCCHC12, GPR173, GJD2, SPSB4, SLC17A6, DCX, OTX2, NRXN2, EFS, ST8SIA2, GDAP1L1, CPXM1, TMEM178A, SYN1, PCDH8, CENPVL1, LY6H, CNTFR, PCDHA2, NEFM, ADGRA1, SYT4, VSX2, PALM,
TMEM196, SEMA5B, XKR7, PCDHGB6, BTBD17, SEZ6L, BAALC, MSI1, MAGEL2, SHD, AFF2, ASTN1, IGDCC3, PSD2, LRRTM1, CNGA3, MYCN, ZNF423, TRH, NREP, CCDC177, ZSCAN1, RGS8, TMEM179, NEUROG1,
COL2A1, BEX1, SLC32A1, CRABP1, C11orf87, CRB2, STMN2, CADPS, TRAPPC13P1, TUBA1A, SOX3, ZIC3, CELF3, NCAN, FBN3, SDK2, SALL3, KCNA5, FXYD6, DLK1, TCEAL5, HCN4, PENK, KCNIP1, KLHDC8A,
GUCA1A
